ZBTB7A (part 2 of 4)
Homo sapiens, Harmonizome dataset ENCODE Transcription Factor Targets

zinc finger and BTB domain containing 7A.  (NCBI Entrez Gene Database, 51341)

Link: http://www.ncbi.nlm.nih.gov/gene/51341
Set type: transcription factor
Association: target gene-transcription factor associations by binding of transcription factor near transcription start site of gene
Measurement: transcription factor DNA-binding by ChIP-seq

Genes, continued:
DHCR24, DHCR7, DHDDS, DHDH, DHFR, DHH, DHODH, DHPS, DHRS1, DHRS11, DHRS12, DHRS13, DHRS2, DHRS3, DHRS4, DHRS4-AS1, DHRS4L1, DHRS7, DHRS7B, DHRSX, DHTKD1, DHX15, DHX30, DHX33, DHX35,
DHX36, DHX37, DHX38, DHX57, DHX8, DHX9, DIABLO, DIAPH1, DIAPH2, DIAPH3, DICER1, DICER1-AS1, DIDO1, DIMT1, DIO3, DIP2A, DIP2B, DIP2C, DIPK1A, DIPK1B, DIPK2A, DIRAS1, DIRC3, DIS3, DIS3L,
DIS3L2, DISC1, DISP1, DISP2, DISP3, DIXDC1, DKC1, DKFZP434A062, DKK1, DKK3, DKKL1, DLAT, DLEU1, DLEU2, DLG1, DLG2, DLG4, DLG5, DLGAP5, DLK1, DLK2, DLL1, DLL3, DLL4, DLST,
DLX1, DLX2, DLX3, DLX4, DLX5, DMAC2, DMAC2L, DMAP1, DMBX1, DMC1, DMGDH, DMPK, DMRT3, DMRTA1, DMRTA2, DMRTC2, DMTF1, DMTN, DMWD, DMXL1, DMXL2, DNA2, DNAAF1, DNAAF11, DNAAF2,
DNAAF3, DNAAF5, DNAAF6, DNAAF8, DNAAF9, DNAH10, DNAH11, DNAH14, DNAH3, DNAI1, DNAI7, DNAJA1, DNAJA2, DNAJA3, DNAJA4, DNAJB1, DNAJB11, DNAJB12, DNAJB14, DNAJB2, DNAJB3P, DNAJB5, DNAJB6, DNAJB9, DNAJC1,
DNAJC10, DNAJC11, DNAJC13, DNAJC14, DNAJC16, DNAJC17, DNAJC18, DNAJC2, DNAJC21, DNAJC22, DNAJC25, DNAJC25-GNG10, DNAJC27, DNAJC27-AS1, DNAJC28, DNAJC3, DNAJC30, DNAJC4, DNAJC5, DNAJC5B, DNAJC7, DNAJC8, DNAJC9, DNAJC9-AS1, DNAL1,
DNAL4, DNALI1, DNASE1, DNASE1L1, DNASE1L2, DNASE2, DNLZ, DNM1, DNM1L, DNM1P46, DNM2, DNM3, DNMBP, DNMT1, DNMT3A, DNMT3B, DNMT3L, DNPEP, DNPH1, DNTTIP1, DNTTIP2, DOC2A, DOC2B, DOC2GP, DOCK1,
DOCK11, DOCK2, DOCK3, DOCK4, DOCK5, DOCK6, DOCK7, DOCK8, DOCK8-AS1, DOCK9, DOHH, DOK1, DOK2, DOK3, DOK4, DOK6, DOK7, DOLK, DOLPP1, DONSON, DOP1A, DORIP1, DOT1L, DPAGT1, DPCD,
DPF1, DPF2, DPF3, DPH1, DPH5, DPH6, DPH7, DPM1, DPM2, DPM3, DPP3, DPP4, DPP7, DPP8, DPP9, DPY19L1, DPY19L2, DPY19L2P3, DPY19L3, DPY19L4, DPY30, DPYD, DPYSL2, DPYSL4, DPYSL5,
DR1, DRAM1, DRAM2, DRAP1, DRAXIN, DRC10, DRC2, DRC3, DRC4, DRC7, DRC8, DRC9, DRG1, DRG2, DROSHA, DSC2, DSCC1, DSCR9, DSE, DSEL, DSG2, DSN1, DSP, DSTN, DSTYK,
DTD1, DTD2, DTL, DTNB, DTNBP1, DTWD1, DTWD2, DTX1, DTX2, DTX3, DTX3L, DTX4, DTYMK, DUS1L, DUS2, DUS3L, DUS4L, DUSP1, DUSP10, DUSP12, DUSP13B, DUSP14, DUSP15, DUSP16, DUSP18,
DUSP2, DUSP22, DUSP23, DUSP28, DUSP3, DUSP4, DUSP5, DUSP6, DUSP7, DUSP8, DUSP9, DUT, DVL1, DVL2, DVL3, DXO, DYDC1, DYDC2, DYM, DYNC1H1, DYNC1I1, DYNC1I2, DYNC1LI1, DYNC1LI2, DYNC2H1,
DYNC2LI1, DYNLL1, DYNLL2, DYNLRB1, DYNLT1, DYNLT3, DYRK1A, DYRK1B, DYRK2, DYRK3, DYSF, DZANK1, DZIP1L, DZIP3, E2F1, E2F2, E2F3, E2F5, E2F6, E2F7, E2F8, E4F1, EAF1, EAPP, EARS2,
EBAG9, EBF1, EBF3, EBF4, EBI3, EBNA1BP2, EBP, EBPL, ECD, ECE1, ECE2, ECEL1, ECH1, ECHDC1, ECHDC2, ECHDC3, ECHS1, ECI1, ECI2, ECM1, ECPAS, ECSIT, EDA, EDARADD, EDC3,
EDC4, EDEM1, EDEM2, EDEM3, EDF1, EDN2, EDNRA, EDRF1, EEA1, EED, EEF1A1, EEF1A2, EEF1AKMT2, EEF1AKMT3, EEF1B2, EEF1D, EEF1DP3, EEF1E1, EEF1E1-BLOC1S5, EEF1G, EEF2, EEF2K, EEF2KMT, EEFSEC, EEIG1,
EEIG2, EEPD1, EFCAB11, EFCAB13, EFCAB14, EFCAB6, EFCC1, EFEMP1, EFEMP2, EFHC2, EFHD2, EFL1, EFNA1, EFNA2, EFNA3, EFNA4, EFNB1, EFNB3, EFR3A, EFR3B, EFS, EGFEM1P, EGFL7, EGFLAM, EGFR,
EGLN2, EGLN3, EGR1, EGR2, EGR3, EGR4, EHBP1L1, EHD1, EHD2, EHD4, EHF, EHHADH, EHMT1, EI24, EID2, EID2B, EIF1, EIF1AD, EIF1B, EIF2A, EIF2AK1, EIF2AK2, EIF2AK3, EIF2AK4, EIF2B1,
EIF2B2, EIF2B4, EIF2B5, EIF2D, EIF2S2, EIF2S3, EIF3A, EIF3B, EIF3D, EIF3I, EIF3J, EIF3K, EIF3M, EIF4A1, EIF4A2, EIF4A3, EIF4B, EIF4E, EIF4E1B, EIF4E2, EIF4E3, EIF4EBP1, EIF4EBP2, EIF4EBP3, EIF4ENIF1,
EIF4G1, EIF4G3, EIF4H, EIF5, EIF5A, EIF5A2, EIF5B, EIF6, ELAC1, ELANE, ELAPOR1, ELAPOR2, ELAVL1, ELAVL3, ELF3, ELF4, ELFN2, ELK1, ELK3, ELK4, ELL, ELL2, ELL3, ELMO2, ELMO3,
ELMOD1, ELMOD2, ELMOD3, ELN, ELOF1, ELOVL1, ELOVL2, ELOVL5, ELOVL6, ELOVL7, ELP1, ELP2, ELP3, ELP4, ELP5, ELP6, EMBP1, EMC1, EMC2, EMC3, EMC6, EMC8, EMC9, EMD, EME2,
EMG1, EMID1, EMILIN2, EMILIN3, EML1, EML2, EML3, EML4, EML5, EML6, EMP2, EMP3, EMSY, EMX1, EMX2, EMX2OS, EN1, ENAH, ENC1, ENDOD1, ENDOG, ENDOV, ENGASE, ENHO, ENKD1,
ENKUR, ENO1, ENO1-AS1, ENO2, ENO3, ENO4, ENOPH1, ENOSF1, ENOX1, ENOX2, ENPP1, ENPP4, ENPP5, ENSA, ENTPD2, ENTPD3, ENTPD3-AS1, ENTPD4, ENTPD5, ENTPD6, ENTPD7, ENTPD8, ENTR1, ENTREP1, ENTREP3,
ENY2, EOGT, EOLA1, EOLA2, EOMES, EP300, EP400, EP400P1, EPAS1, EPB41, EPB41L1, EPB41L2, EPB41L4A, EPB41L4A-AS1, EPB41L4B, EPB41L5, EPB42, EPC1, EPC2, EPCAM, EPCIP-AS1, EPDR1, EPG5, EPHA1, EPHA10,
EPHA2, EPHA6, EPHB2, EPHB3, EPHB4, EPHB6, EPHX1, EPHX2, EPHX4, EPM2A, EPN1, EPN2, EPN3, EPO, EPOP, EPOR, EPPK1, EPRS1, EPS15, EPS15L1, EPS8, EPS8L1, EPS8L2, EPS8L3, EPX,
ERAL1, ERAP1, ERBB2, ERBB3, ERBB4, ERBIN, ERC1, ERC2, ERCC1, ERCC2, ERCC3, ERCC4, ERCC5, ERCC6, ERCC6L, ERCC6L2, ERCC6L2-AS1, ERCC8, EREG, ERF, ERG28, ERGIC1, ERGIC2, ERGIC3, ERI1,
ERI2, ERI3, ERICH1, ERICH5, ERICH6, ERLEC1, ERLIN1, ERLIN2, ERMAP, ERMARD, ERMP1, ERN1, ERO1A, ERO1B, ERP29, ERP44, ERRFI1, ERVK13-1, ERVMER34-1, ESAM, ESCO1, ESD, ESF1, ESPL1, ESPN,
ESPNP, ESR2, ESRP1, ESRP2, ESRRA, ESYT1, ESYT2, ESYT3, ETAA1, ETF1, ETFA, ETFB, ETFDH, ETFRF1, ETHE1, ETNK1, ETNK2, ETS2, ETV1, ETV2, ETV3, ETV4, ETV5, ETV6, EVA1B,
EVA1C, EVI5L, EVPL, EWSR1, EXD1, EXD2, EXD3, EXO1, EXOC1, EXOC2, EXOC3, EXOC3-AS1, EXOC3L4, EXOC4, EXOC5, EXOC6B, EXOC7, EXOC8, EXOG, EXOSC10, EXOSC3, EXOSC4, EXOSC6, EXOSC7, EXOSC8,
EXOSC9, EXPH5, EXT1, EXT2, EXTL1, EXTL2, EXTL3, EYA3, EYA4, EZH1, EZH2, EZR, F11R, F2, F2R, F2RL1, F2RL3, F3, F5, FA2H, FAAH, FAAP100, FAAP20, FAAP24, FABP1,
FABP3, FABP5, FABP5P3, FABP6, FADD, FADS1, FADS2, FADS3, FADS6, FAF1, FAF2, FAH, FAHD1, FAHD2A, FAIM, FAIM2, FAM110A, FAM110B, FAM110C, FAM110D, FAM111A, FAM114A1, FAM114A2, FAM117A, FAM117B,
FAM120A, FAM120AOS, FAM120B, FAM120C, FAM124A, FAM131A, FAM131B, FAM131C, FAM133B, FAM135A, FAM13B, FAM149A, FAM149B1, FAM151B, FAM161A, FAM161B, FAM162A, FAM167A, FAM167B, FAM168A, FAM168B, FAM169A, FAM171A1, FAM171A2, FAM171B,
FAM174C, FAM177A1, FAM180B, FAM181B, FAM185A, FAM193B, FAM199X, FAM201A, FAM204A, FAM20A, FAM20B, FAM20C, FAM216A, FAM217B, FAM219A, FAM219B, FAM220A, FAM221B, FAM222A, FAM222B, FAM227B, FAM229B, FAM234A, FAM234B, FAM241A,
FAM241B, FAM24B, FAM24B-CUZD1, FAM32A, FAM3A, FAM3C, FAM43A, FAM43B, FAM47E, FAM47E-STBD1, FAM50A, FAM53A, FAM53B, FAM53C, FAM76A, FAM76B, FAM78A, FAM78B, FAM86B1, FAM86C1P, FAM86C2P, FAM86DP, FAM86EP, FAM86FP, FAM86HP,
FAM89A, FAM89B, FAM8A1, FAM90A1, FAM91A1, FAM99B, FAN1, FANCA, FANCB, FANCC, FANCD2, FANCE, FANCG, FANCI, FANCL, FANK1, FAR1, FARP1, FARP2, FARS2, FARSA, FAS, FAS-AS1, FASN, FASTK,
FASTKD1, FASTKD3, FASTKD5, FAT1, FAT4, FAXC, FBF1, FBH1, FBL, FBLIM1, FBLL1, FBLN1, FBLN2, FBLN5, FBLN7, FBN1, FBN2, FBN3, FBRSL1, FBXL12, FBXL13, FBXL14, FBXL15, FBXL16, FBXL17,
FBXL18, FBXL19, FBXL19-AS1, FBXL2, FBXL20, FBXL21P, FBXL3, FBXL4, FBXL5, FBXL6, FBXL8, FBXL9P, FBXO10, FBXO11, FBXO15, FBXO17, FBXO2, FBXO21, FBXO22, FBXO24, FBXO25, FBXO27, FBXO28, FBXO3, FBXO30,
FBXO31, FBXO32, FBXO33, FBXO34, FBXO36, FBXO38, FBXO4, FBXO42, FBXO43, FBXO44, FBXO45, FBXO46, FBXO48, FBXO5, FBXO6, FBXO7, FBXO8, FBXO9, FBXW11, FBXW2, FBXW4, FBXW4P1, FBXW5, FBXW7, FBXW8,
FBXW9, FCF1, FCGBP, FCGR2A, FCGRT, FCHO1, FCHO2, FCHSD1, FCHSD2, FCRLB, FCSK, FDFT1, FDPS, FDX1, FDX2, FDXR, FECH, FEM1A, FEM1B, FEM1C, FEN1, FER, FERMT1, FERMT2, FERMT3,
FES, FEV, FEZ2, FGD1, FGD2, FGD3, FGD6, FGF11, FGF13, FGF14-IT1, FGF17, FGF18, FGF19, FGF2, FGF21, FGF22, FGF3, FGF5, FGF9, FGFBP3, FGFR1, FGFR1OP2, FGFR2, FGFR3, FGFR4,
FGFRL1, FGGY, FGR, FH, FHAD1, FHIP1B, FHIP2A, FHIP2B, FHIT, FHL1, FHL2, FHL3, FHOD1, FHOD3, FIBCD1, FIBP, FIGLA, FIGN, FIGNL1, FIMP1, FIP1L1, FIRRM, FIS1, FITM1, FITM2,
FIZ1, FJX1, FKBP10, FKBP11, FKBP14, FKBP15, FKBP1A, FKBP1A-SDCBP2, FKBP1B, FKBP2, FKBP4, FKBP5, FKBP7, FKBP8, FKBP9, FKBPL, FKRP, FLAD1, FLCN, FLII, FLJ13224, FLJ21408, FLJ22184, FLJ30679, FLJ33534,
FLJ37035, FLJ37201, FLJ40194, FLJ42351, FLJ44511, FLJ45513, FLNA, FLNB, FLNC, FLOT2, FLT3, FLT3LG, FLT4, FLVCR1, FLVCR1-DT, FLYWCH1, FLYWCH2, FMC1, FMNL1, FMNL2, FMNL3, FMO5, FMR1, FN1, FN3K,
FN3KRP, FNBP1, FNBP1L, FNBP4, FNDC1, FNDC11, FNDC3A, FNDC3B, FNDC4, FNDC5, FNDC8, FNIP1, FNIP2, FNTA, FNTB, FOS, FOSB, FOSL1, FOSL2, FOXA1, FOXA2, FOXA3, FOXC1, FOXD1, FOXD2,
FOXD3, FOXF1, FOXF2, FOXG1, FOXH1, FOXI1, FOXJ1, FOXJ2, FOXJ3, FOXK1, FOXK2, FOXL2, FOXL2NB, FOXM1, FOXN1, FOXN2, FOXN3, FOXN4, FOXO1, FOXO3, FOXO4, FOXP1, FOXP2, FOXP4, FOXQ1,
FOXRED1, FOXRED2, FPGS, FPGT, FPGT-TNNI3K, FRA10AC1, FRAS1, FRAT1, FRAT2, FREM2, FRG1, FRG1BP, FRMD3, FRMD5, FRMD6-AS1, FRMD8, FRMPD1, FRS2, FRS3, FRY, FRYL, FRZB, FSAF1, FSCN1, FSCN2,
FSD1, FSD1L, FSIP1, FST, FSTL1, FSTL3, FSTL4, FTCD, FTCDNL1, FTH1, FTL, FTO, FTSJ3, FTX, FUBP3, FUCA1, FUCA2, FUNDC1, FUNDC2, FUOM, FURIN, FUS, FUT1, FUT2, FUT2BP,
FUT3, FUT4, FUT6, FUT7, FUT9, FUZ, FXN, FXR1, FXR2, FXYD1, FXYD2, FXYD3, FXYD4, FXYD5, FXYD6, FXYD6-FXYD2, FXYD7, FYCO1, FYN, FYTTD1, FZD1, FZD2, FZD3, FZD4, FZD5,
FZD6, FZD7, FZD8, FZD9, FZR1, G2E3, G3BP1, G3BP2, G6PC1, G6PC3, G6PD, GAA, GAB1, GAB2, GAB3, GABARAP, GABARAPL1, GABARAPL2, GABBR2, GABPA, GABPB1, GABPB1-IT1, GABPB2, GABRB1, GABRD,
GABRE, GABRQ, GAD1, GADD45A, GADD45B, GADD45G, GADD45GIP1, GAGE12F, GAGE2C, GAGE2E, GAGE4, GAGE5, GAGE7, GAK, GAL, GAL3ST2, GAL3ST4, GALC, GALE, GALK1, GALM, GALNS, GALNT10, GALNT11, GALNT12,
GALNT13, GALNT16, GALNT18, GALNT2, GALNT3, GALNT4, GALNT6, GALNT7, GALNT9, GALT, GAMT, GAN, GANAB, GANC, GAPDH, GAPVD1, GAR1, GAREM1, GAREM2, GARIN1A, GARIN5B, GARRE1, GARS1, GART, GAS2,
GAS2L1, GAS2L3, GAS5, GAS6, GASK1A, GATA1, GATA2, GATA3, GATA4, GATA5, GATA6, GATAD1, GATAD2A, GATAD2B, GATB, GATC, GATD1, GATD3, GBA1, GBA1LP, GBA2, GBE1, GBGT1, GBX1, GBX2,
GCA, GCAT, GCC1, GCC2, GCDH, GCFC2, GCGR, GCH1, GCHFR, GCKR, GCLC, GCLM, GCN1, GCSH, GDAP1, GDAP1L1, GDE1, GDF1, GDF10, GDF11, GDF15, GDF6, GDF7, GDF9, GDI1,
GDI2, GDPD1, GDPD3, GDPD5, GDPGP1, GEM, GEMIN4, GEMIN5, GEMIN7, GEMIN8, GEMIN8P4, GEN1, GET4, GFAP, GFER, GFI1, GFI1B, GFM1, GFM2, GFOD1, GFOD2, GFPT1, GFPT2, GFRA3, GGA1,
GGA2, GGA3, GGACT, GGCT, GGCX, GGH, GGN, GGNBP1, GGNBP2, GGPS1, GGT6, GGT7, GGTA1P, GH2, GHDC, GHITM, GHRL, GHSR, GID4, GID8, GIGYF2, GIN1, GINM1, GINS1, GINS2,
GINS3, GINS4, GIP, GIPC1, GIPC3, GIPR, GIT1, GIT2, GJA4, GJB1, GJB2, GJB3, GJB6, GJC1, GJC2, GJD3, GK, GK5, GKAP1, GLB1, GLB1L, GLB1L2, GLCCI1, GLCE, GLDC,
GLE1, GLG1, GLI1, GLI3, GLI4, GLIPR2, GLIS3, GLMN, GLMP, GLO1, GLOD4, GLRA1, GLRA3, GLRB, GLRX, GLRX2, GLRX3, GLRX5, GLS, GLS2, GLT8D1, GLTP, GLTPD2, GLUD1, GLUD2,
GLUL, GLYR1, GM2A, GMCL1, GMDS, GMEB1, GMEB2, GMFB, GMFG, GMIP, GMNN, GMPPA, GMPPB, GMPR, GMPR2, GMPS, GNA11, GNA12, GNA13, GNAI1, GNAI2, GNAI3, GNAL, GNAO1, GNAO1-AS1,
GNAQ, GNAT1, GNAZ, GNB1, GNB1L, GNB2, GNB3, GNB4, GNG10, GNG12, GNG13, GNG3, GNG4, GNG5, GNG7, GNG8, GNL3, GNMT, GNPAT, GNPDA1, GNPDA2, GNPTAB, GNPTG, GNRHR2, GNS,
GOLGA1, GOLGA2, GOLGA3, GOLGA4, GOLGA5, GOLGA7, GOLGA7B, GOLGA8A, GOLGA8B, GOLIM4, GOLM1, GOLM2, GOLPH3, GOLT1B, GON4L, GON7, GOPC, GORAB, GORASP1, GORASP2, GOSR1, GOSR2, GOT1, GOT2, GP1BB,
GP6, GPAA1, GPAT3, GPAT4, GPATCH1, GPATCH11, GPATCH2L, GPATCH4, GPATCH8, GPBP1, GPBP1L1, GPC1, GPC2, GPC3, GPC4, GPC5, GPC6, GPCPD1, GPD1L, GPD2, GPER1, GPHA2, GPHN, GPHRA, GPHRB,
GPI, GPKOW, GPM6A, GPM6B, GPN1, GPN2, GPN3, GPR107, GPR108, GPR132, GPR135, GPR137, GPR137B, GPR137C, GPR148, GPR153, GPR155, GPR157, GPR158, GPR160, GPR161, GPR162, GPR176, GPR180, GPR27,
GPR3, GPR37, GPR39, GPR4, GPR6, GPR63, GPR68, GPR78, GPR85, GPRASP2, GPRC5A, GPRC5B, GPRC5C, GPRIN1, GPRIN2, GPRIN3, GPS1, GPS2, GPSM1, GPSM2, GPT, GPT2, GPX1, GPX3, GPX4,
GPX5, GRAMD1A, GRAMD2B, GRB10, GRB14, GRB2, GRB7, GREB1L, GREP1, GRHL1, GRHL2, GRHPR, GRIA2, GRID1, GRID2, GRIK3, GRIN1, GRIN2A, GRIN2B, GRIN2C, GRIN2D, GRIN3B, GRINA, GRIPAP1, GRK2,
GRK3, GRK4, GRK5, GRK6, GRM2, GRM8, GRN, GRPEL1, GRPEL2, GRSF1, GRTP1, GSAP, GSC2, GSDMD, GSDME, GSE1, GSG1L, GSK3A, GSN, GSPT1, GSPT2, GSR, GSS, GSTA4, GSTCD,
GSTK1, GSTM2, GSTM3, GSTM4, GSTO1, GSTO2, GSTP1, GSTT1, GSTZ1, GSX2, GTF2A1, GTF2A2, GTF2B, GTF2E1, GTF2E2, GTF2F1, GTF2H1, GTF2H3, GTF2H5, GTF2I, GTF2IRD1, GTF2IRD2, GTF2IRD2B, GTF3A, GTF3C1,
GTF3C2, GTF3C3, GTF3C4, GTF3C5, GTF3C6, GTPBP1, GTPBP2, GTPBP3, GTPBP4, GTPBP8, GTSE1, GTSE1-DT, GTSF1, GUCD1, GUCY1A2, GUF1, GUK1, GULP1, GUSB, GUSBP1, GUSBP11, GUSBP15, GUSBP2, GXYLT1, GXYLT2,
GYG1, GYG2, GYG2P1, GYPC, GYS1, GZMM, H1-0, H1-10, H1-10-AS1, H1-2, H1-3, H1-4, H19, H2AC11, H2AC12, H2AC13, H2AC14, H2AC15, H2AC17, H2AC20, H2AC21, H2AC25, H2AC4, H2AC7, H2AC8,
H2AX, H2AZ1, H2AZ2, H2BC11, H2BC12, H2BC13, H2BC15, H2BC17, H2BC21, H2BC26, H2BC5, H2BC7, H2BC8, H3-3A, H3-3B, H3C1, H3C12, H3C2, H3C4, H3P6, H4C1, H4C12, H4C16, H4C2, H4C3,
H4C4, H4C9, H6PD, HAAO, HABP4, HACD1, HACD2, HACD3, HACD4, HACE1, HACL1, HACL2, HADH, HADHA, HADHB, HAGH, HAGHL, HAMP, HAND2, HAND2-AS1, HAP1, HAPLN3, HAPLN4, HAPSTR1, HARBI1,
HAS1, HAS2, HAS2-AS1, HAS3, HASPIN, HAT1, HAUS1, HAUS2, HAUS3, HAUS4, HAUS7, HAUS8, HAX1, HBA1, HBEGF, HBM, HBP1, HBQ1, HBS1L, HBZ, HCCS, HCFC1, HCFC1R1, HCFC2, HCG11,
HCG18, HCG25, HCN2, HCN3, HCN4, HCRT, HCRTR1, HCST, HDAC1, HDAC10, HDAC11, HDAC2, HDAC3, HDAC4, HDAC5, HDAC6, HDAC7, HDAC9, HDDC2, HDDC3, HDGF, HDGFL2, HDGFL3, HDHD2, HDHD3,
HDHD5-AS1, HDIP1, HDLBP, HEATR1, HEATR3, HEATR5A, HEATR5B, HEBP1, HEBP2, HECA, HECTD1, HECTD2, HECTD3, HECTD4, HECW1, HECW2, HEG1, HELB, HELQ, HELT, HELZ, HELZ2, HEMK1, HEMK2, HEPH,
HERC1, HERC3, HERC4, HERC6, HERPUD1, HERPUD2, HES1, HES2, HES3, HES4, HES5, HES6, HES7, HEXA, HEXA-AS1, HEXB, HEXD, HEXIM1, HEXIM2, HEY1, HEY2, HEYL, HFE, HFM1, HGFAC,
HGS, HGSNAT, HHATL, HHEX, HHIP, HIBADH, HIBCH, HIC1, HIC2, HID1, HIF1A, HIF1AN, HIF3A, HIGD1A, HIGD2A, HIGD2B, HIKESHI, HILPDA, HINFP, HINT1, HINT2, HINT3, HIP1, HIP1R, HIPK1,
HIPK2, HIPK3, HIRA, HIRIP3, HIVEP1, HIVEP2, HJURP, HJV, HK2, HLA-E, HLA-L, HLCS, HLF, HLTF, HLX, HM13, HMBOX1, HMBS, HMCES, HMG20A, HMG20B, HMGA1, HMGA2, HMGB1, HMGB2,
HMGB3, HMGCL, HMGCLL1, HMGCR, HMGN1, HMGN2, HMGN3, HMGN4, HMGXB3, HMGXB4, HMMR, HMOX2, HMX3, HNF1A, HNF1B, HNF4A, HNRNPA0, HNRNPA1, HNRNPA1L2, HNRNPA1P10, HNRNPA2B1, HNRNPA3, HNRNPAB, HNRNPC, HNRNPD,
HNRNPDL, HNRNPF, HNRNPH1, HNRNPH3, HNRNPK, HNRNPL, HNRNPLL, HNRNPM, HNRNPR, HNRNPU, HNRNPUL1, HNRNPUL2, HNRNPUL2-BSCL2, HOMER1, HOMER2, HOMER3, HOMEZ, HOOK1, HOOK2, HOOK3, HOTAIRM1, HOTTIP, HOXA1, HOXA13, HOXA4,
HOXA5, HOXA7, HOXA9, HOXB13, HOXB2, HOXB4, HOXB5, HOXB7, HOXB9, HOXC10, HOXC11, HOXC13, HOXC4, HOXC5, HOXC6, HOXC8, HOXC9, HOXD1, HOXD11, HOXD13, HOXD8, HOXD9, HP1BP3, HPCA, HPCAL1,
HPCAL4, HPD, HPF1, HPGD, HPGDS, HPN, HPRT1, HPS1, HPS3, HPS4, HPS5, HPS6, HPX, HR, HRAS, HRC, HRH3, HRK, HROB, HS1BP3, HS2ST1, HS3ST2, HS3ST3A1, HS3ST3B1, HS6ST1,
HSBP1, HSBP1L1, HSCB, HSD11B1L, HSD11B2, HSD17B1, HSD17B11, HSD17B12, HSD17B14, HSD17B4, HSD17B7, HSD3B7, HSD52, HSDL1, HSDL2, HSF1, HSF2, HSF2BP, HSF4, HSP90AA1, HSP90AB1, HSP90B1, HSPA12A, HSPA12B, HSPA13,
HSPA14, HSPA1L, HSPA4, HSPA4L, HSPA5, HSPA6, HSPA8, HSPA9, HSPB1, HSPB2, HSPB2-C11orf52, HSPB6, HSPB7, HSPB9, HSPBAP1, HSPBP1, HSPD1, HSPE1, HSPE1-MOB4, HSPG2, HSPH1, HTATIP2, HTATSF1, HTR5A, HTR6,
HTR7, HTR7P1, HTRA1, HTRA2, HTT, HTT-AS, HUNK, HUS1, HUWE1, HVCN1, HYAL2, HYAL3, HYCC1, HYCC2, HYDIN, HYI, HYKK, HYMAI, HYOU1, HYPK, IAH1, IARS1, IARS2, IBA57, IBTK,
ICA1, ICA1L, ICAM1, ICAM4, ICAM5, ICE1, ICE2, ICMT, ICOSLG, ID1, ID2, ID3, ID4, IDE, IDH1, IDH2, IDH3A, IDH3G, IDI1, IDNK, IDS, IDUA, IER2, IER3, IER3IP1,
IER5, IER5L, IFFO1, IFFO2, IFI30, IFI35, IFIT3, IFIT5, IFITM1, IFITM2, IFITM3, IFITM5, IFNAR1, IFNAR2, IFNGR1, IFNGR2, IFNLR1, IFRD1, IFRD2, IFT122, IFT140, IFT20, IFT22, IFT25, IFT38,
IFT46, IFT52, IFT57, IFT74, IFT80, IFT81, IFT88, IGBP1, IGDCC3, IGDCC4, IGF1R, IGF2-AS, IGF2BP1, IGF2BP2, IGF2BP3, IGF2R, IGFALS, IGFBP1, IGFBP2, IGFBP3, IGFBP4, IGFBP5, IGFBP6, IGFLR1, IGFN1,
IGHMBP2, IGLON5, IGSF22, IGSF23, IGSF3, IGSF8, IGSF9, IHH, IK, IKBIP, IKBKB, IKBKE, IKBKG, IKZF1, IKZF2, IKZF3, IKZF4, IKZF5, IL10RA, IL10RB, IL11, IL11RA, IL12A, IL12B, IL13,
IL13RA1, IL15, IL15RA, IL17C, IL17D, IL17RA, IL17RB, IL17RC, IL17RD, IL19, IL20RA, IL27, IL27RA, IL2RG, IL32, IL40, IL4I1, IL4R, IL6, IL6R, IL6ST, IL9R, ILDR1, ILDR2, ILF3,
ILK, ILKAP, ILRUN, IMMP1L, IMMP2L, IMMT, IMP3, IMPA1, IMPA2, IMPACT, IMPDH1, IMPDH2, INAFM1, INAVA, INCA1, INCENP, INF2, ING1, ING2, ING3, ING4, ING5, INHA, INHBC, INHBE,
INIP, INKA1, INKA2, INO80, INO80B, INO80B-WBP1, INO80C, INO80D, INO80E, INPP1, INPP4A, INPP4B, INPP5A, INPP5B, INPP5D, INPP5E, INPP5F, INPP5K, INPPL1, INSIG1, INSIG2, INSM2, INSR, INSRR, INSYN1,
INSYN2A, INTS1, INTS10, INTS11, INTS12, INTS13, INTS15, INTS2, INTS3, INTS4, INTS4P1, INTS4P2, INTS5, INTS6, INTS6L, INTS7, INTS8, INTS9, INVS, IP6K2, IP6K3, IPMK, IPO11, IPO13, IPO4,
IPO7, IPO8, IPO9, IPPK, IQCC, IQCE, IQCH, IQCK, IQCN, IQGAP1, IQGAP2, IQGAP3, IQUB, IRAG1-AS1, IRAK1, IRAK1BP1, IRAK2, IRAK4, IREB2, IRF1, IRF2, IRF2BP1, IRF2BP2, IRF2BPL, IRF3,
IRF5, IRF6, IRF7, IRF9, IRGQ, IRS1, IRS2, IRX3, IRX5, ISCA1, ISCA2, ISCU, ISG15, ISG20, ISG20L2, ISL1, ISL2, ISLR2, ISM1, ISM2, ISOC1, ISOC2, IST1, ISX, ISY1,
ISY1-RAB43, ISYNA1, ITCH, ITFG1, ITFG2, ITGA1, ITGA2, ITGA2B, ITGA3, ITGA5, ITGA6, ITGA9, ITGAE, ITGAL, ITGAV, ITGAX, ITGB1, ITGB1BP1, ITGB2, ITGB3, ITGB4, ITGB5, ITGB7, ITGB8, ITIH1,
ITIH3, ITIH5, ITM2A, ITM2B, ITM2C, ITPA, ITPK1, ITPK1-AS1, ITPKA, ITPKB, ITPKC, ITPR1, ITPR2, ITPR3, ITPRID2, ITPRIP, ITPRIPL1, ITPRIPL2, ITSN1, ITSN2, IVNS1ABP, IWS1, IZUMO1, IZUMO2, IZUMO4,
JADE1, JADE2, JADE3, JAG1, JAG2, JAGN1, JAK1, JAK2, JAK3, JAKMIP1, JAM2, JAM3, JARID2, JAZF1, JAZF1-AS1, JCAD, JDP2, JHY, JKAMP, JMJD1C, JMJD4, JMJD6, JMJD7, JMJD7-PLA2G4B, JMJD8,
JMY, JOSD1, JOSD2, JPH1, JPH3, JPT1, JPT2, JPX, JRK, JRKL, JSRP1, JTB, JUN, JUNB, JUND, JUP, KANK1, KANK2, KANK3, KANK4, KANSL1L, KANSL2, KANSL3, KARS1, KASH5,
KAT2A, KAT2B, KAT5, KAT6A, KAT6B, KAT7, KAT8, KATNA1, KATNAL1, KATNB1, KATNBL1, KATNIP, KAZALD1, KBTBD11, KBTBD2, KBTBD3, KBTBD4, KBTBD7, KBTBD8, KCMF1, KCNA7, KCNAB2, KCNB1, KCNB2, KCNC1,
KCNC3, KCNC4, KCND1, KCNE3, KCNF1, KCNG1, KCNG3, KCNH1, KCNH2, KCNH3, KCNH4, KCNH6, KCNH8, KCNIP2, KCNJ10, KCNJ11, KCNJ12, KCNJ3, KCNJ4, KCNJ5, KCNJ5-AS1, KCNJ6, KCNJ8, KCNK1, KCNK12,
KCNK13, KCNK17, KCNK3, KCNK4, KCNK5, KCNK6, KCNMA1, KCNMB3, KCNMB4, KCNN1, KCNN2, KCNN3, KCNN4, KCNQ1, KCNQ1DN, KCNQ1OT1, KCNQ2, KCNQ3, KCNQ4, KCNQ5, KCNS2, KCNS3, KCNT1, KCNT2, KCP,
KCTD10, KCTD11, KCTD12, KCTD13, KCTD14, KCTD15, KCTD16, KCTD17, KCTD18, KCTD19, KCTD2, KCTD20, KCTD21, KCTD3, KCTD5, KCTD6, KCTD7, KCTD9, KDELR1, KDELR2, KDELR3, KDF1, KDM1A, KDM1B, KDM2A,
KDM2B, KDM3A, KDM3B, KDM4A, KDM4B, KDM4C, KDM4D, KDM5A, KDM5B, KDM5C, KDM6A, KDM6B, KDM7A, KDM8, KDR, KDSR, KEAP1, KEL, KGD4, KHDC1, KHDC1L, KHDRBS1, KHDRBS3, KHK, KHNYN,
KHSRP, KIAA0040, KIAA0232, KIAA0319, KIAA0319L, KIAA0513, KIAA0586, KIAA0753, KIAA0825, KIAA0930, KIAA1143, KIAA1191, KIAA1328, KIAA1549, KIAA1586, KIAA1614, KIAA1958, KIAA2013, KICS2, KIDINS220, KIF11, KIF12, KIF13A, KIF13B, KIF14,
KIF15, KIF16B, KIF17, KIF18A, KIF18B, KIF19, KIF1A, KIF1B, KIF1C, KIF20B, KIF21A, KIF21B, KIF22, KIF23, KIF26A, KIF26B, KIF27, KIF2A, KIF2C, KIF3A, KIF3B, KIF3C, KIF4A, KIF5A, KIF5B,
KIF6, KIF7, KIF9, KIFAP3, KIFBP, KIFC2, KIFC3, KIN, KIRREL1, KIRREL2, KISS1R, KIT, KIZ, KLB, KLC1, KLC2, KLC3, KLC4, KLF1, KLF10, KLF11, KLF12, KLF13, KLF14, KLF15,
KLF16, KLF2, KLF3, KLF4, KLF6, KLF7, KLF9, KLHDC1, KLHDC10, KLHDC2, KLHDC3, KLHDC4, KLHDC7A, KLHDC7B, KLHDC8B, KLHDC9, KLHL10, KLHL11, KLHL12, KLHL13, KLHL14, KLHL15, KLHL17, KLHL18, KLHL2,
KLHL20, KLHL21, KLHL22, KLHL23, KLHL24, KLHL26, KLHL27, KLHL29, KLHL30, KLHL32, KLHL35, KLHL36, KLHL42, KLHL5, KLHL7, KLHL8, KLK1, KLK13, KLK15, KLK4, KLK8, KLLN, KMT2A, KMT2C, KMT2D,
KMT2E, KMT5A, KNDC1, KNL1, KNOP1, KNSTRN, KPNA1, KPNA2, KPNA3, KPNA4, KPNA5, KPNA6, KPNB1, KPTN, KRABD3, KRABD4, KRAS, KRCC1, KREMEN1, KREMEN2, KRI1, KRIT1, KRT15, KRT17, KRT18,
KRT19, KRT79, KRT8, KRT80, KRTAP10-6, KRTAP5-5, KRTAP5-7, KRTCAP2, KRTCAP3, KTI12, KTN1, KTN1-AS1, KXD1, KYAT1, KYAT3, L1CAM, L2HGDH, L3HYPDH, L3MBTL1, L3MBTL3, L3MBTL4, LACC1, LACTB, LACTB2, LAD1,
LAGE3, LAMA3, LAMA5, LAMB1, LAMB2, LAMB3, LAMC1, LAMC2, LAMC3, LAMP1, LAMP2, LAMP3, LAMTOR1, LAMTOR2, LAMTOR3, LAMTOR4, LAMTOR5, LANCL2, LANCL3, LAP3, LAPTM4A, LAPTM4B, LAPTM5, LARGE1, LARGE2,
LARP1B, LARP4, LARP6, LARS2, LASP1, LAT2, LATS1, LATS2, LBH, LBR, LBX1, LBX2, LCA5, LCA5L, LCAT, LCK, LCLAT1, LCMT1, LCMT2, LCN10, LCN12, LCN15, LCN2, LCN8, LCOR,
LCORL, LCTL, LDAH, LDB1, LDB3, LDHA, LDHB, LDHD, LDLR, LDLRAD1, LDLRAD3, LDLRAD4, LDLRAP1, LEF1, LEFTY1, LEFTY2, LEKR1, LEMD2, LEMD3, LENEP, LENG1, LENG8, LENG9, LEPR, LEPROT,
LEPROTL1, LETM1, LETM2, LETMD1, LFNG, LGALS1, LGALS12, LGALS2, LGALS3, LGALS8-AS1, LGALSL, LGI2, LGI4, LGMN, LGR4, LGR5, LGR6, LHB, LHFPL2, LHFPL5, LHFPL6, LHPP, LHX1, LHX2, LHX3,
LHX4, LHX6, LIAT1, LIF, LIG1, LIG3, LIG4, LILRA2, LILRB3, LIM2, LIMA1, LIMCH1, LIMD1, LIMD2, LIME1, LIMK1, LIMK2, LIMS1, LIN28A, LIN28B, LIN37, LIN52, LIN54, LIN7A, LIN7B,
LIN7C, LIN9, LINC00029, LINC00092, LINC00115, LINC00160, LINC00173, LINC00221, LINC00235, LINC00239, LINC00240, LINC00273, LINC00324, LINC00336, LINC00339, LINC00466, LINC00467, LINC00471, LINC00472, LINC00475, LINC00482, LINC00511, LINC00523, LINC00526, LINC00574
